# GTF2B (general transcription factor IIB)

Organism: Homo sapiens
Source: RegNetwork

Targets (408):
FADS3 HMGN4 UBE2L3 CORO1A IER5 TAF9 P4HA1 HLCS MALAT1 C8G SNORD48 CAND2 SLC27A4 NR2F1 VDR PRUNE1 H3C10 TRAM2 NCOA5 NUP214 H2AC11 KNL1 FBXW5 FXYD1 SNORD42B
GBA1LP H2BC4 SNORD12C FUT6 TRIM48 PRAME RFX1 REL H2AC17 BCL3 PTPRC NEAT1 SNORA16A FYB1 LASP1 TAF1C RNU12 PSMB3 SNHG12 YWHAE ALOXE3 FMC1 FGFR3 EEF1A1 STX5
ADGRE1 RNASE4 GTF2E2 DHX9 BCLAF1 MAPK1 EP300 FBXO31 GTF2F2 PSMC5 BORCS6 H3C6 TAF12 ZNF718 HSPA6 C12orf57 PIK3R5 C6orf47 HES7 ZNF582 HEXIM1 RGS1 HNRNPA2B1 TM4SF5 ACAP1
PLXDC1 PTPN7 PDCL MGAT1 SOD1 ATP6V0E2 TRMT2A CSNK2B ASGR1 VTRNA1-3 PALS2 TKFC H4C8 H1-2 PPP6R3 TIA1 H4C3 ARSB ASPSCR1 NCAM2 IL40 RGS13 YDJC CFAP418 FLNB
H2AC15 LOC100270746 VTRNA1-2 BDKRB1 H2AC7 ANG FAM78A H2AC6 H2BC11 LINC01623 OAZ1 LZTR1 NOTCH3 SPOCD1 TTI2 H4C2 SNORD52 H3C2 TRAPPC14 RPS2 CLPP IFRD1 RPS9 CXCL16 PCCB
FANK1 TOR1A POLG H2BC13 ZNF638 C19orf25 ESRRA SCAND3 MATR3 TUBB4B H3C12 KISS1R H2BC7 RBM17 APOM COQ8B ADAT3 PRDX1 DDA1 CD70 ZNF79 NACC1 UIMC1 TESC SNHG3
CUTALP CSKMT CBX3 DDX5 AFMID HSPA8 SNUPN ZNF184 CCDC116 BCR BTG1 ZNF764 EIF4A2 H2AC25 SACM1L H2AC20 ZKSCAN2 SUB1 SLC13A3 PLEKHG2 FUT3 TBP SFPQ GPANK1 RDH13
NOTUM TRIM41 RNU6ATAC POLR2A FAM168B RPL23A ANKRD30BL RABGGTB ABT1 CHMP6 RPS29 H2AC8 DAGLB MAGEC1 RPL12 RAB11A RELA WDR74 DNAJB4 RAC1 HPS1 ZNF839 GAS5 SRSF3 APOC1
THRA SPON2 ZFP36 KIF2C DYNC1H1 CTPS1 HNRNPA1 SCAMP4 H1-4 ACTRT3 PPAN PIH1D1 BRD2 H2BC26 RCC1 CABLES2 RPL7 SNHG5 SRSF7 ZNF280A TRABD MRPL54 SLC29A2 GLB1 ALDH16A1
POLDIP3 TMPPE RPLP0 NR5A1 HERPUD1 NUP160 MINDY1 TCEA2 THAP7-AS1 LINC00324 NCOA3 BST2 SNORA57 RNU11 H2BC21 HNRNPA1P10 MRPL40 HPN HSPA1L CAPG SNORD101 H3C4 HSP90AB1 CRKL SMU1
SCARNA2 RPS18 GLTPD2 CEACAM1 ISYNA1 LTA4H PPAN-P2RY11 IKZF1 H2BC8 TBPL1 ZNFX1 SNORD104 APBA3 APOE METTL26 PDE4DIP SNHG9 H2AC21 DOT1L ARL15 NEMF GABPB2 NBPF1 ECSIT FLVCR1
NOLC1 PRAME-AS THAP7 RPS27 RPS12 NCOA4 MCM2 H2AX H2AC13 AGBL5 HCG11 GTF2F1 H2AC12 PPP1R10 BRAP PPIL2 UBC MYNN ATF3 GRSF1 JUND ZNF595 ZBTB4 TRMT1 H2BC17
DPP9 SNORD74 HSF1 HEATR3 H2BC12 RPS6 RPLP1 AMD1 ANO3 RAB3IL1 H3-3B GTF2E1 H2BC5 MRPS18B RPL37 SULT1A4 POLR3E RPS3A SDE2 RANBP1 UNC93B1 MLLT1 ICMT ATF4 GTF2H4
PSMC2 CD7 H4C5 CIRBP SPI1 GPRC5C RSPH14 PRMT5 TMEM116 HIRA HSPA1A SBNO2 SIRT4 GTF2B HSPA1B ESR1 NPM1 ID1 DLK1 APOC2 SMARCC2 ITGAL EGR1 GNG7 TOP3B
PLCG2 RPL36 ZBTB37 H2AC4 USP20 PSMB2 JUN ROCK1P1 CREBBP H2BC15 MDM4 MYO16 RPS23 PCLAF KDM4B SHF PSMD5 HNRNPR RNU4ATAC ALDOC RPL41 RHEB TRIM7 POU3F2 SEC22B
MAGEC2 ITPKC ILF2 MRPL39 NKIRAS1 SNHG32 ZFAS1 SLC7A2 SDF2L1 TERC FOXF2 H4C9 SRSF6 ALDH3B1 ERCC1 NDUFS7 FKBPL EBI3 RPL15 CNN1 ELAVL1 H1-3 GADD45B EIF4G2 RABGEF1
AP2A2 B4GAT1 NOM1 VTRNA1-1 HNRNPLL MAT2A MPZL1 NCOA1
